Relations of Homo sapiens CELSR3 in MSigDB transcription factor motif sets, through Pathway Commons

CELSR3 has its expression controlled by ARNT; ATF3; EGR1; EGR2; EGR3; MAX; MYC; SP1; YY1.